Organism: Homo sapiens
Source: Enrichr library DisGeNET
Set type: genes associated with a disease
Resource: https://www.disgenet.org

Genes (19):
CDK4 COL3A1 FANCA FANCC FBN1 GCG GLUD1 GPX1 HMOX1 INS INSR IRS1 LEP LEPR MC4R NEIL1 NOS3 PTPN1 TSC22D3

Gene set: Compensatory Hyperinsulinemia
